Organism: Homo sapiens
Source: ChEA3 tissue library, innate immunity
Content: genes co-expressed with the factor in samples of this tissue

Co-expressed genes (300):
TJP1, RUFY3, SMARCA1, FBXO11, CASK, PEG3, FAM171B, KIF5C, MYH10, GPR161, ANK2, FNBP1L, YES1, KRAS, RCN1, PAFAH1B1, ARHGAP21, MAP2, TMEM178B, SPTBN1, PNMA2, CDC42BPA, ANKRD50, RP3-403A15.5, PCDHA6,
ZNF711, NAP1L3, DZIP1, NBEA, DACH1, MAP1B, KIAA1549L, CXADR, MMP16, MAGI1, MAGI3, KIF5A, PAX3, ADGRB3, CACHD1, FAT3, PCDH7, SEMA6A, RBFOX2, PCDHB10, MN1, TCAF1, DCLK1, PGAP1, MAP6,
CSRNP3, DLG5, NCAM2, MAPK10, NOS1AP, ASXL3, SNAP91, SCN3A, ROBO1, MYEF2, GRIA3, CTNND2, LRCH2, MPDZ, KIF3A, NOL4, ZIC1, MID1, ABI2, SOX11, SOX9, ZNF536, GRIA4, TOX3, SYT11,
GLI3, MTURN, PAM, SCRN1, PPP1R9A, TMEFF1, ADGRL2, VANGL2, CHL1, WNK3, GPM6B, ZIC4, MPP2, LRRC4C, UBE2H, FAM171A1, SLC35F1, RAB6B, PARD3, GPRASP1, TMEM200C, GPRASP2, NMNAT2, STOX2, PAK3,
DCX, AKT3, ST8SIA2, NRCAM, GRIA1, PTPRD, PFN2, NEO1, ZMYND11, CDH2, DPYSL3, WASF3, ENAH, CADM2, NLGN4X, TENM3, PCDH17, TMEM47, KIAA1549, PCDH10, MAP9, FSTL5, CASD1, SDK1, DPP10,
CNTN1, PCDHB2, KIF1B, PPFIA2, DLG2, KIAA0408, FZD3, ELAVL2, NDFIP1, CACNA2D1, PCDHGB6, DDAH1, MEGF10, ADCY1, NOVA1, RABGAP1, KIF3C, SLAIN1, BASP1, PRKCI, IGDCC4, GAB1, SV2A, CPLX2, POU3F2,
TRIM9, NAP1L2, KIFAP3, KIF21A, PDZRN3, UNC5D, RUNX1T1, NCKAP1, DCLK2, ROBO2, DYNC1LI2, ZNF608, SERTAD4, POU3F4, USP22, SGCB, CLVS2, JAM2, TMEFF2, EPB41L4B, ADGRL3, GSK3B, AFDN, LRP6, SLC8A3,
TNIK, PCDHGB7, EFNB2, EBF2, GAREM1, ERBB4, NOVA2, TRPC1, PTPN21, KCTD3, IRS1, RFX3, WNT3, KDM1A, POU3F3, CLIP3, NINL, ZIC3, CRMP1, NRG3, PLPPR4, BSN, CNTN4, DAB1, RSF1,
RFX4, HSDL1, HTATSF1, C14orf132, FAM184A, NES, AGAP1, SORBS1, TTC3, TRIM2, SCAMP1, DYNC1H1, KIF1A, SOX1, NUDT10, TUBB2B, NPAS3, ZFYVE9, RAB3C, KLC1, ID4, GOLGA2P10, MAP4K4, PRICKLE2, FIGN,
DENND2A, MBOAT2, TP53BP1, CPE, ARHGAP39, ZNF532, FLRT3, YAP1, TUSC3, THSD7A, FEZ1, CNTNAP2, MCC, CADPS, NUDT11, PLXNA2, PIK3R3, LRRN1, PNMA8A, SYT13, IRX2, PPP1R3C, IL17RD, NAV2, PGAP4,
CRISPLD1, RCN2, MFAP1, GRIN2B, WWTR1, TNKS, CEP250, PCDHB5, PHF21B, SRGAP3, CCDC102B, SYT1, LRRN3, CASTOR3P, MSL1, CRB2, CD24, DPYSL5, SCN3B, PTPN11, PARD3B, LRATD1, NFIA, FMN2, NYAP1,
MEX3A, ST8SIA1, CFDP1, GPM6A, NAP1L1, SALL2, GRIA2, ARHGEF25, NRXN1, PREX2, FHOD3, RP11-382A20.3, MARK1, EFNB3, ARFGEF3, AKAP6, PDE3A, TFAP2B, APP, ZNF423, PCDHA11, SCN2A, ZFHX4, MATR3, NLGN3

Transcription factor: ZKSCAN2 (zinc finger with KRAB and SCAN domains 2)
